GO term: distal dendrite
Species: Homo sapiens
Database: Gene Ontology annotations
Description: The dendrite of the dendritic tree that is farthest away from the neuronal cell body (the soma).
Identifier: GO:0150002
Parent terms: is a dendrite
Child terms with annotated genes: apical distal dendrite (1)
Aspect: cellular component
Evidence codes: ISS sequence or structural similarity

Genes annotated directly (2):
- MAP2 (microtubule associated protein 2): located in, ISS (part of Purkinje cell; part of cerebellum)
- SLC1A1 (solute carrier family 1 member 1): located in, ISS (part of pyramidal neuron)
